Organism: Mus musculus
Source: Enrichr library Allen Brain Atlas
Set type: genes expressed above or below the brain average in a brain structure
Resource: http://www.brain-map.org/

Up-regulated or higher (301):
Abhd14a Acap1 Acsm3 Acvr1c Adgrf1 Afap1l1 Aloxe3 Ankrd34a Ap1ar Apbb3 Arfip1 Arl15 Arpp19 Art1 Atg9a Atoh8 Atp8b2 Atrx Baiap2l2 Baz2a Blvrb Bmf Bmp1 Bod1 C15ORF40
C17ORF59 C17ORF96 C19ORF57 C2ORF69 Cabin1 Cacng3 Cadm2 Calcrl Capn5 Carmil2 Casc3 Cask Ccin Ccl1 Cd3g Cdc26 Cdh12 Cdyl2 Cebpe Cetn1 Cggbp1 Chd1l Chka Chrm3 Chst7
CLEC18B Col19a1 Cpne8 Csgalnact1 Ctdp1 Ctnna2 Ctnnd2 Ctsk Ctu1 Cux2 Cyb5d1 Cyld Cyp24a1 Cyrib Dact2 DEFB116 Dhh Dlgap2 Dlgap3 Dnajc14 Dnase1l2 Doc2a Dolpp1 Dpp3 Dpy19l1
Dpys Dtwd1 Echdc2 Egln1 Egr4 Ep300 Ephb6 Evi5 Exoc8 Extl1 Fadd Fam124a Fam131b Fbxl12 Fcer2a Fgfr1op2 Fhod3 Fubp3 Fut7 G2e3 Gadl1 Gatad2b Gins1 Gins2 Gipc1
Glt8d2 Gnb1l Gnl2 Golga2 Golga4 Gpr158 Gpr26 Gpr55 Gramd4 Gsg1l Gspt2 H1f3 Hes5 Hkdc1 Hlx Hoxc12 Hpgds Hspbp1 Htr2a Ifrd1 Imp3 Igfn1 Il1rapl2 Il1rn Inpp5d
Insm2 Itpa Katnal1 Kbtbd12 Kcna6 Kcnb1 Kcnb2 Kcnh7 Kcnv1 Rbp2 Klf10 Klhl2 Klhl28 Klk5 Klk9 Krt77 Lmln Loxl3 Lrrc4 Lrrc4c Ltk Man1a2 Man1c1 Map3k10 Mapk4
Med11 Melk Hgf Mettl3 Midn Mras Mrps17 Msl3 Mst1r Mtmr12 Myl4 Myo1b Myo9a Mysm1 Ncf2 Nectin3 Nlgn1 Nlk Noazfp Nol4 Nphp1 Nt5c Nubp1 Ociad2 Oip5
Opcml Ostm1 Oxsm Padi4 Pak5 Palmd Pcdha6 Pcdhb4 Pcid2 Pclo Pcsk2 Pdzrn3 Pef1 Pik3c2g Pak1 Plaat1 Pnlip Poldip2 Ppm1k Prdm1 Prex1 Prkcb Prss27 Psmb10 Psmg3
Pusl1 Rab11fip2 Rab33a Rab6a Rad51c Ralgapa1 Ranbp3 Raph1 Rasal2 Rbbp9 Rbm7 Rdm1 Rgs20 Rnf146 Rnf169 Rnf216 Rorb Rpap3 Rragd Rtl6 Sart1 Scube1 Sec11a Sec24c Selenok
Sgsm3 Sh2b2 Sh2d4b Sh3bgrl3 Sh3pxd2a Sidt1 Slc1a4 Slc30a4 Slc44a3 Slc5a8 Slc61a1 Slc9a9 Smtnl1 Smurf2 Smyd3 Snrnp35 Sntg2 Snw1 Spag5 Speg Spry2 Srpk2 St6gal2 Stap1 Stard3
Stard8 Stat4 Susd5 Tada1 Tecpr2 Tesk1 Tg Tgm6 Thpo Tjp1 Tlnrd1 Tmem121 Tmem14a Tmem151a Tmem214 Tmem215 Tmem42 Tmem63c Tnfrsf11a Tnnc1 Tor1aip2 Trak2 Trim11 Trpv2 Ttc13
Ttll11 Tubgcp6 Txndc2 Ube2e1 Ubtd2 Ulk4 Usp12 Utp25 Uxs1 Vapa Wdr48 Wnt10a Wwc1 Xpnpep1 Xpo5 Zbtb2 Zbtb45 Zdhhc16 Zdhhc24 Zdhhc8 Zfp507 Zfp771 ZNF25 ZNF43 ZNF688
Zscan12

Down-regulated or lower (300):
A1bg, Abat, Abcc2, Abhd14b, Ache, Acsbg1, Adamts2, Adipor2, Aldh1l1, Alkbh3, Amigo2, Ank1, Ankrd24, Apeh, Aqp4, Arhgef10, Arrdc3, Aspa, Atp11a, Atp13a5, Atp1a2, Atp5f1a, Atp5pf, Atxn2l, B3galt5,
Baiap3, Bcan, Bcat1, Blmh, Bsg, Btd, C14ORF37, C1ql2, C2cd2, Ca2, Cachd1, Cacna2d2, Calb2, Capza1, Carhsp1, Ccdc137, Cd248, Cd63, Cd81, Cd82, Cd9, Cd99l2, Cds2, Cenpf, Chst2,
Ciao1, Clcn5, Cldn11, Clic4, Clic6, Cmtm5, Coq7, Coro1c, Cpt1a, Creb5, Cryab, Csrp1, Ctps1, Cxcl10, Cyp26b1, Daam2, Dbi, Dcn, Ddx39a, Dennd1b, Dennd5a, Dgkq, Dip2a, Dlk1, Dpp6,
Dpysl3, Dpysl5, Ece2, Elmod3, Elovl5, Endod1, Eno2, Entpd6, Ephb1, Eps8l1, Etfa, Fa2h, Fbln1, Fgfr1, Fgfr2, Fnta, Frmd4b, Fstl1, Fzd8, Gab1, Gabarap, Galnt1, Galr1, Gatm, Gfra1,
Gja1, Gjb6, Gjc3, Glo1, Glra2, Gltp, Glul, Gphn, Gpr101, Gpr137, Gprc5b, Grb10, Grik1, Hcn2, Ppox, Hcrtr1, Hdac8, Hepacam, Hopx, Htr1b, Htr2c, Igdcc4, Igf2, Igsf10, Inpp4b,
Inpp5f, Insig1, Irag1, Isoc1, Itih3, Jun, Kazn, Kcnj10, Kctd9, KIAA0930, Kif5b, Klf7, Lamb2, Lamp1, Lgals8, Lrsam1, Ltbp3, Fez1, Mad1l1, Maged2, Magel2, Map2k6, Marchf2, Mki67, Mkln1,
Mobp, Mog, Mpdu1, Mpnd, Mrpl39, Mrps22, Mrps35, Mag, Mtrr, Mtss2, Myo1c, Nacc2, Ndrg1, Ndrg2, Ndufs8, Ndufv3, Nefh, Nfe2l3, Ngdn, Nol7, Nr2e3, Nr4a2, Nrsn2, Nts, Nudt1,
Nxph4, Olfml1, Olig1, Opalin, Oprm1, Optn, Orc3, Osbpl6, Osbpl9, Otp, Pacs2, Pacsin2, Pcdhgc4, Pde9a, Pdgfrb, Peg10, Peg3, Phgdh, Picalm, Pigp, Pik3c2b, Pipox, Pla2g7, Plcd1, Plekhg3,
Plekhh1, Pllp, Plp1, Pnck, Pnpo, Pofut2, Polr2m, Mbp, Ptgds, Pmp22, Pycr3, Qdpr, Qki, Rab30, Rasgrf1, Rbm4, Rbms3, Rcan3, Rcl1, Rec8, Ret, Rfk, Rgs17, Rhog, Rit2,
Rnf13, Rpl14, Rps24, Rps7, Rxrb, S100a16, Scg2, Scyl1, Sdr39u1, Selenop, Sema3b, Sema4g, Sema6a, Sema6d, Septin4, SERPINB1, Sirt2, Slc12a2, Slc17a6, Slc19a1, Slc29a1, Slc2a5, Slc36a4, Slc38a1, Slc38a4,
Slc39a14, Slc44a1, Slc4a2, Slc4a4, Slc5a3, Slc6a9, Slc8a3, Slc9a7, Slco3a1, Sms, Sox10, Sparc, Ssr3, St8sia4, Stmn4, Tacr1, Tacr3, Tbkbp1, Tbrg4, Tead2, Tm2d3, Tmem106c, Tmem163, Tmem186, Tmem63a,
Tppp3, Tpra1, Trim59, Trpm3, Tshz2, Tspan2, Ttyh2, Tulp4, Uckl1, UGT2B28, Ugt8a, Unc5b, Usp54, Vim, Vwa1, Vwf, Wscd1, Zbtb20, Zcchc12, Zdhhc20, Zfhx3, Zfp219, Zfp423, Zfp521, Zfp608

Set: layer 3 of FCx
